CCL1 (Homo sapiens): relations recorded in curated interaction databases

CCL1 interacts with ALX3 (IntAct) [PMID 33179750]; ALX4 (IntAct) [PMID 33179750]; AMFR (BioGRID) [PMID 34407391]; ATOH1 (IntAct) [PMID 33179750]; CCR1 (DIP) [PMID 10910894, 11470772]; CCR8 (DIP/HPRD) [PMID 9211859, 9469461, 10910894, 11470772, 12967681]; CXCL11 (IntAct/BioGRID) [PMID 28381538]; E2F3 (IntAct) [PMID 33179750]; E2F6 (IntAct) [PMID 33179750]; EBF3 (IntAct) [PMID 33179750]; ELF2 (IntAct) [PMID 33179750]; GABPA (IntAct) [PMID 33179750]; GPR19 (BioGRID) [PMID 34407391]; GPR35 (BioGRID) [PMID 34407391]; GRHL3 (IntAct) [PMID 33179750]; HHEX (IntAct) [PMID 33179750]; HUWE1 (HPRD) [PMID 15989956]; IRX5 (IntAct) [PMID 33179750]; KLF3 (IntAct) [PMID 33179750]; KLF4 (IntAct) [PMID 33179750]; LRP6 (BioGRID) [PMID 34407391]; MAFG (IntAct) [PMID 33179750]; MAX (IntAct) [PMID 33179750]; MSC (IntAct) [PMID 33179750]; MYF6 (IntAct) [PMID 33179750].
CCL1 interacts with MYNN (IntAct) [PMID 33179750]; MYOCD (IntAct) [PMID 33179750]; MYOD1 (IntAct) [PMID 33179750]; MYOG (IntAct) [PMID 33179750]; NHLH2 (IntAct) [PMID 33179750]; NR1H4 (IntAct) [PMID 33179750]; NR3C1 (IntAct) [PMID 33179750]; RBPJ (IntAct) [PMID 33179750]; RFX2 (IntAct) [PMID 33179750]; SIX4 (IntAct) [PMID 33179750]; SIX6 (IntAct) [PMID 33179750]; SMAD4 (IntAct) [PMID 33179750]; SOX14 (IntAct) [PMID 33179750]; SRSF7 (IntAct) [PMID 33179750]; TCF21 (IntAct) [PMID 33179750]; THRB (IntAct) [PMID 33179750]; WT1 (IntAct) [PMID 33179750]; ZBTB38 (IntAct) [PMID 33179750]; ZCCHC10 (IntAct) [PMID 33179750]; ZDHHC11 (IntAct) [PMID 33179750]; ZDHHC15 (IntAct) [PMID 33179750]; ZDHHC16 (IntAct) [PMID 33179750]; ZDHHC17 (IntAct) [PMID 33179750]; ZDHHC20 (IntAct) [PMID 33179750]; ZDHHC21 (IntAct) [PMID 33179750].
CCL1 interacts with ZDHHC22 (IntAct) [PMID 33179750]; ZDHHC5 (IntAct) [PMID 33179750]; ZDHHC6 (IntAct) [PMID 33179750]; ZDHHC7 (IntAct) [PMID 33179750]; ZDHHC9 (IntAct) [PMID 33179750]; ZFP90 (IntAct) [PMID 33179750]; ZIC1 (IntAct) [PMID 33179750]; ZKSCAN5 (IntAct) [PMID 33179750]; ZNF18 (IntAct) [PMID 33179750]; ZNF200 (IntAct) [PMID 33179750]; ZNF207 (IntAct) [PMID 33179750]; ZNF460 (IntAct) [PMID 33179750]; ZNF599 (IntAct) [PMID 33179750]; ZNF621 (IntAct) [PMID 33179750]; ZNF697 (IntAct) [PMID 33179750]; ZNF710 (IntAct) [PMID 33179750]; ZSCAN31 (IntAct) [PMID 33179750]; ZSCAN32 (IntAct) [PMID 33179750].